Organism: Homo sapiens
Source: Probes & Drugs

Targets (7):
- LMNA (lamin A/C): biochemical pActivity 4.95
- TP53 (tumor protein p53): biochemical pActivity 4.5
- HSD17B10 (hydroxysteroid 17-beta dehydrogenase 10): biochemical pActivity 4.4
- HTT (huntingtin): biochemical pActivity 5.0
- GAA (alpha glucosidase): biochemical pActivity 4.45
- ALOX15 (arachidonate 15-lipoxygenase): biochemical pActivity 4.6
- SMN1 (survival of motor neuron 1, telomeric): biochemical pActivity 7.9

Compound: PD230653
